Organism: Homo sapiens
Source: Harmonizome dataset DisGeNET Gene-Disease Associations
Set type: disease
Association: gene-disease associations curated from genetic association studies
Measurement: genetic association by data aggregation from genome-wide association and other genetic association studies

Genes (402):
ZBTB7A, AGT, HLA-A, TBC1D9, JAG1, RASA1, GATAD1, CGB5, CHST3, TGFA, USP7, CMKLR2, ACTR1A, CDKN1B, UVRAG, CCNB1, TSPO, KIF7, F8, ABCB1, SET, ERV3-1, SLC5A6, HGF, VASP,
HLA-E, RXRA, FGFR3, LCN2, CDH11, IGF1, HLA-C, ERAP2, ZEB2, IFNA1, ARHGEF5, TACSTD2, CSH1, TP53, HIF1AN, PPARG, MCAT, BIRC3, FGFR1, PTEN, FGF4, IFNG, AKR1C3, EPHB2, ANXA5,
DIO2, ATRNL1, RFC2, EDNRA, HSD3B1, BIRC2, ALPI, CMA1, LGALS13, SPP1, SLC22A3, IL1B, BCL2, CUL1, CD34, GH2, ASRGL1, STOX1, SLPI, SUGP1, LEP, JMJD6, SLC5A5, PIM3, XIAP,
SATB1, CGB3, APRT, IAPP, DHRS11, PPP1R13L, STAT1, MGAT3, PHB2, RPE65, STAT5A, HSD17B7, CGA, CIB2, ZNHIT2, TRIML2, SLC16A4, CCL27, CFLAR, CYP11A1, KRT18, NES, SERPINB2, CD44, CCL2,
MAPK1, ASCL2, OLR1, PDCD4, ACKR3, GPER1, CD276, TIMP1, ERVW-1, MAPK3, CCR5, BRAF, EDN1, STARD7, F2R, CD1D, HTR4, IL11, IGF2BP1, TIMP2, SLC7A5, MSH3, IL6, MRC1, ENG,
IL4, SULT1B1, CASP8, LGALS1, FABP3, LRP1, SGSM3, NR5A1, CYP2B6, ABCC1, GH1, APOBEC2, PARD6A, PPP1R13B, MMP9, ALPP, RIN2, HIF1A, B2M, EGF, GKN1, SLC23A2, DLD, HSD17B1, PKM,
IGF2, NANOG, MCTS1, ERBB2, SELENOK, RSPO3, SOX2, CASP3, SLC22A5, AFP, MAPT, LIF, C1QL1, ATG5, SDC1, ABCB6, CXCL12, IL13, FGF2, MAN2A1, HMOX1, FST, MAGT1, PLIN2, GJA5,
CHGB, INHA, KIT, NR2F2, CIITA, MTX1, DAB2, JAKMIP2, MIA, HSPB2, MCM8, PAK1, LIN28B, HTRA1, BDNF, TGFB1, AIRE, ZFP36L2, RARRES1, LIFR, EZR, CYCS, DLX3, PGR, LASP1,
ADM, PROK1, WDR48, EGFR, CKAP4, TP53BP2, IFNB1, IMMP1L, HOPX, INSR, NR6A1, MGAT4A, ENPEP, EBP, HSPA5, PTN, CASP10, CSH2, STAT5B, ABO, ERBB4, ARFRP1, RETN, HIC1, VDR,
ERBB3, CALCA, PGF, HTR2A, BCL10, EPAS1, VEGFA, HLCS, TEAD1, ATP6V0D1, NAT10, WNK1, CYP1B1, PIK3CB, GNRHR, CDKN1C, SALL4, SRSF1, CSNK1D, ITGB1, CALB1, APC, NME1, ADA, CTLA4,
AREG, SLC16A1, STIP1, FGF8, PLAA, TFPI2, ABCG2, EDN2, MSTN, PSCA, KISS1R, MMP2, ESR1, MDM2, BBC3, HSD17B13, AKIRIN2, SLC22A4, CALCRL, TP63, FGF7, HSPB1, STAT3, FOXC2, TMED2,
PIK3CD, HDAC3, CFTR, SDHC, PDLIM3, DNMT1, VCAN, MYC, GAPDH, IL1R1, BMP2, SPATA9, CSF1, CDKN2A, HSD11B2, CSF2, KLRC1, SYT1, CSF3, DNMT3L, CD9, MFAP1, PGRMC1, PAEP, PIK3CA,
STK11, AHR, TIMP3, KRT19, BRMS1, MGAT4B, PEG3, EDNRB, S100A11, NFIL3, CEACAM1, MET, MCL1, HPSE, DNASE1, HMMR, CASP9, POU5F1, HLA-G, RELA, JAK2, CAT, DLX4, CD274, HSPB3,
TERT, CLIC1, PAK2, GORASP1, DKK1, IFNA2, CALR, CUL7, PDPN, LDLR, PITX2, CGB8, CTNNB1, SLC3A2, TFAP2A, TNFRSF1A, RORA, CYP19A1, DHFR, KDR, PDGFRB, TTR, IFNA13, INSL4, COIL,
DOC2A, PITRM1, CAV1, RPS6KA3, CRH, PDGFA, SFRP2, FERMT2, CD47, CCR1, NR4A3, PIM2, LIN28A, SQSTM1, GUCA1A, ENPP3, PIK3CG, ETS2, CXCR4, MUC1, HM13, MDM4, CSF1R, SMAD3, CCND2,
VSIR, FLT1, FGFR2, ANGPTL1, AKT1, ZNF248, NLRP7, SLC16A3, CYP4F3, CXCL8, IFIT3, EPCAM, HSPA4, HPRT1, ANG, NOP53, PAX8, LNPEP, ALPG, FBXW8, FDX1, TNF, SLC2A3, AP5B1, GCM1,
KRT8, MARCKS

Gene set: Choriocarcinoma
An aggressive malignant tumor arising from trophoblastic cells. The vast majority of cases arise in the uterus and represent gestational choriocarcinomas that derive from placental trophoblastic cells. Approximately half of the cases develop from a complete hydatidiform mole. A minority of cases arise in the testis or the ovaries. There is often marked elevation of human chorionic gonadotropin (hCG) in the blood. Choriocarcinomas disseminate rapidly through the hematogenous route; the lungs are most frequently affected. (Experimental Factor Ontology, EFO_0002893)
Link: https://www.disgenet.org/browser/0/1/0/C0008497
